# grasp

Organism: Homo sapiens
Source: Harmonizome dataset GeneRIF Biological Term Annotations
Set type: biological term
Association: gene-biological term associations from literature-supported statements describing functions of genes
Measurement: association by literature curation

GRP1 (general receptor for phosphoinositides 1)-associated scaffold protein. This gene encodes a protein that functions as a molecular scaffold, linking receptors, including group 1 metabotropic glutamate receptors, to neuronal proteins. The encoded protein contains conserved domains, including a leucine zipper sequence, PDZ domain and a C-terminal PDZ-binding motif. Alternately spliced transcript variants have been observed for this gene.[provided by RefSeq, Dec 2012] (NCBI Entrez Gene Database, 160622)

Genes (7):
ACVRL1, ARF6, CYTH2, DOCK1, GORASP1, IPCEF1, TAMALIN
